# GOBP_POSITIVE_REGULATION_OF_NITRIC_OXIDE_BIOSYNTHETIC_PROCESS

Organism: Homo sapiens
Source: MSigDB 2026.2.Hs, GO biological process

positive regulation of nitric oxide biosynthetic process

Members (36):
- AGXT2 (alanine--glyoxylate aminotransferase 2)
- AKT1 (AKT serine/threonine kinase 1)
- AOX1 (aldehyde oxidase 1)
- APOE (apolipoprotein E)
- APP (amyloid beta precursor protein)
- ASL (argininosuccinate lyase)
- ASS1 (argininosuccinate synthase 1)
- CD36 (CD36 molecule (CD36 blood group))
- CLEC7A (C-type lectin domain containing 7A)
- CLU (clusterin)
- DDAH1 (dimethylarginine dimethylaminohydrolase 1)
- DDAH2 (DDAH family member 2, ADMA-independent)
- EDN1 (endothelin 1)
- ESR1 (estrogen receptor 1)
- HBB (hemoglobin subunit beta)
- HSP90AA1 (heat shock protein 90 alpha family class A member 1)
- HSP90AB1 (heat shock protein 90 alpha family class B member 1)
- IFNG (interferon gamma)
- IL1B (interleukin 1 beta)
- INSR (insulin receptor)
- ITGB2 (integrin subunit beta 2)
- JAK2 (Janus kinase 2)
- KLF2 (KLF transcription factor 2)
- KLF4 (KLF transcription factor 4)
- MIR181A2 (microRNA 181a-2)
- MIR181B1 (microRNA 181b-1)
- MIR99B (microRNA 99b)
- NFATC3 (nuclear factor of activated T cells 3)
- P2RX4 (purinergic receptor P2X 4)
- PIK3CB (phosphatidylinositol-4,5-bisphosphate 3-kinase catalytic subunit beta)
- PKD2 (polycystin 2, transient receptor potential cation channel)
- PTGS2 (prostaglandin-endoperoxide synthase 2)
- SMAD3 (SMAD family member 3)
- TLR4 (toll like receptor 4)
- TLR6 (toll like receptor 6)
- TNF (tumor necrosis factor)

Exact source: GO:0045429
